Disease: bronchus carcinoma
Species: Caenorhabditis elegans
Database: Alliance of Genome Resources disease annotations
Description: A bronchus cancer that has material basis in epithelial cells.
Identifier: DOID:3904
Synonyms: BC - bronchogenic carcinoma; Bronchial Carcinoma; bronchial carcinomas; Bronchogenic Carcinoma; bronchogenic carcinomas
Parent terms: is a bronchus cancer; is a carcinoma
Child terms with annotated genes: lung non-small cell carcinoma (314); lung small cell carcinoma (38)
Further genes annotated only to more specific terms: 318
Evidence codes: IEA electronic annotation

Associated genes (8):
- F56A4.3 (GST N-terminal domain-containing protein): marker via orthology, IEA based on GSTP1 (Hsa)
- F56A4.4 (GST N-terminal domain-containing protein): marker via orthology, IEA based on GSTP1 (Hsa)
- gst-1 (Glutathione S-transferase P): marker via orthology, IEA based on GSTP1 (Hsa)
- gst-10 (Glutathione S-transferase P 10;glutathione transferase): marker via orthology, IEA based on GSTP1 (Hsa)
- gst-23 (Glutathione S-transferase): marker via orthology, IEA based on GSTP1 (Hsa)
- gst-25 (Glutathione S-transferase): marker via orthology, IEA based on GSTP1 (Hsa)
- gst-41 (glutathione transferase): marker via orthology, IEA based on GSTP1 (Hsa)
- Y45G12C.3 (GST N-terminal domain-containing protein): marker via orthology, IEA based on GSTP1 (Hsa)
